# combined oxidative phosphorylation deficiency 34

Organism: Homo sapiens
Source: Alliance of Genome Resources disease annotations
Evidence codes: IAGP association of genotype and phenotype

A combined oxidative phosphorylation deficiency typically characterized by congenital sensorineural deafness, increased serum lactate, and hepatic and renal dysfunction that has material basis in homozygous or compound heterozygous mutation in the MRPS7 gene on chromosome 17q25.1.

Associated genes (1):
- MRPS7 (mitochondrial ribosomal protein S7): implicated, IAGP

Identifier: DOID:0111497
Synonyms: COXPD34; MRPS7-related condition; syndromic sensorineural deafness due to combined oxidative phosphorylation defect; syndromic sensorineural deafness due to COXPD; syndromic sensorineural hearing loss due to COXPD
Parent terms: is a autosomal recessive disease; is a combined oxidative phosphorylation deficiency
